GO term: 3-oxoacyl-[acyl-carrier-protein] synthase activity
Species: Schizosaccharomyces pombe
Database: Gene Ontology annotations
Description: Catalysis of the reaction: acyl-[acyl-carrier protein] + malonyl-[acyl-carrier protein] = 3-oxoacyl-[acyl-carrier protein] + CO2 + [acyl-carrier protein].
Identifier: GO:0004315
Synonyms: 3-oxoacyl-[acyl-carrier protein] synthase activity; 3-oxoacyl-ACP synthase activity; ketoacyl-ACP synthase activity
Parent terms: is a acyltransferase activity, transferring groups other than amino-acyl groups
Aspect: molecular function
Evidence codes: IBA biological aspect of ancestor; IEA electronic annotation; ISO sequence orthology; ISS sequence or structural similarity

Genes annotated directly (2):
- fas2 (fatty acid synthase alpha subunit Fas2): enables, IEA; ISO
- cem1 (3-oxoacyl-): enables, IEA; ISS; IBA
